Organism: Saccharomyces cerevisiae S288C
Source: Gene Ontology annotations
Aspect: molecular function
Evidence codes: IDA direct assay; IEA electronic annotation; NAS non-traceable author statement

Genes annotated directly (2):
- CDC43: enables, IDA PMID:1400380; IEA
- RAM2: enables, IDA PMID:1400380; IEA

Complexes and other annotated entities (1):
- Protein geranylgeranyltransferase type I complex: enables, NAS PMID:2034682

GO term: CAAX-protein geranylgeranyltransferase activity
Catalysis of the reaction: geranylgeranyl diphosphate + protein-cysteine = S-geranylgeranyl-protein + diphosphate. This reaction is the formation of a thioether linkage between the C-1 atom of the geranylgeranyl group and a cysteine residue fourth from the C-terminus of the protein. The protein substrates have the C-terminal sequence CA1A2X, where the terminal residue, X, is preferably leucine and A2 should not be aromatic. Known substrates include most g-subunits of heterotrimeric G proteins and Ras-related GTPases such as members of the Ras and Rac/Rho families.
Identifier: GO:0004662
Synonyms: geranylgeranyl-diphosphate:protein-cysteine geranyltransferase activity; geranylgeranyltransferase type I activity; GGTase-I activity; GGTaseI activity
Parent terms: is a protein geranylgeranyltransferase activity
